Organism: Rattus norvegicus
Source: Gene Ontology annotations
Aspect: biological process
Evidence codes: ISO sequence orthology

Genes annotated directly (1):
- Acot7 (acyl-CoA thioesterase 7): involved in, ISO

GO term: palmitic acid biosynthetic process
The chemical reactions and pathways resulting in the formation of palmitic acid.
Identifier: GO:1900535
Parent terms: is a long-chain fatty acid biosynthetic process
